# duplicated lens

Organism: Xenopus laevis
Source: Xenbase phenotype annotations

Any abnormal duplication of the lens.

Genes whose perturbation gives this phenotype (2):
- atp6v0c.L (ATPase, H+ transporting, lysosomal 16kDa, V0 subunit c L homeolog): mRNA injection PMID:21761475
- atp6v0c.S (ATPase, H+ transporting, lysosomal 16kDa, V0 subunit c S homeolog): mRNA injection PMID:21761475

Identifier: XPO:0115817
Synonyms: abnormal duplication of lens; abnormally duplicated lens
